Matrix metalloproteinase-11 (MMP-11)
Therapeutic Target Database, literature-reported target

Gene: MMP11
Synonyms: Stromelysin-3 (ST3) gene; Stromelysin-3; STR-3; STMY3; ST3/MMP11; ST3; SL-3
Class: Peptidase
EC number: EC 3.4.24.-
Function: May play an important role in the progression of epithelial malignancies.

Drugs by highest clinical status
Investigative: PMID18790648C10 (inhibitor)
